Compounds and their targets, Probes & Drugs
Organism: Homo sapiens

ML174 Analog: RORC (biochemical pActivity 4.45); TGR (biochemical pActivity 5.7)
NBA: RORC (biochemical pActivity 4.45); TRPM4 (blocker; biochemical pActivity 6.4; cellular pActivity 6.4)
WAY-351208: RORC (biochemical pActivity 4.45); USP2 (biochemical pActivity 4.6)
AEG 3482: RORC (biochemical pActivity 4.47)
Sym-trimethoxybenzene: RORC (biochemical pActivity 4.5)
CINFLUMIDE: RORC (biochemical pActivity 4.5)
ZEARALENONE: RORC (biochemical pActivity 4.5)
PD053260: RORC (biochemical pActivity 4.5)
MMV666081: RORC (biochemical pActivity 4.5)
WAY-333794: RORC (biochemical pActivity 4.5)
PD229798: RORC (biochemical pActivity 4.5)
CHLOROCRESOL: RORC (biochemical pActivity 4.5); FTL (biochemical pActivity 4.85); FBA (biochemical pActivity 4.8)
PD061822: RORC (biochemical pActivity 4.5); GFER (biochemical pActivity 6.26); TGR (biochemical pActivity 4.4)
WAY-312685: RORC (biochemical pActivity 4.5); HSF1 (cellular pActivity 5.85)
WAY-310448: RORC (biochemical pActivity 4.5); KDM4E (biochemical pActivity 4.95)
PD242761: RORC (biochemical pActivity 4.5); PDE4A (biochemical pActivity 5.35)
CID16197121: RORC (biochemical pActivity 4.5); RCE1 (inhibitor; biochemical pActivity 6.73); NPSR1 (biochemical pActivity 5.0)
MNITMT: RORC (biochemical pActivity 4.53)
FURATHIOCARB: RORC (biochemical pActivity 4.53)
PD 198306: RORC (biochemical pActivity 4.53); KMT2A (biochemical pActivity 4.75); MEN1 (biochemical pActivity 4.75)
WAY-349160: RORC (biochemical pActivity 4.55)
SCHISANDRIN A: RORC (biochemical pActivity 4.55)
PD231888: RORC (biochemical pActivity 4.55); AMPC (biochemical pActivity 5.45)
PD227385: RORC (biochemical pActivity 4.55); CAWG_05553 (cellular pActivity 5.51)
CLONIXIN: RORC (biochemical pActivity 4.55); DHODH (biochemical pActivity 4.89)
PD120795: RORC (biochemical pActivity 4.55); FFP (biochemical pActivity 4.3); UBE2N (biochemical pActivity 4.94)
WAY-301367: RORC (biochemical pActivity 4.55); GAA (biochemical pActivity 5.3)
WAY-273881: RORC (biochemical pActivity 4.55); LMNA (biochemical pActivity 5.25); ALDH1A1 (biochemical pActivity 5.4)
WAY-297854: RORC (biochemical pActivity 4.55); MAPT (biochemical pActivity 4.8)
PD233390: RORC (biochemical pActivity 4.55); RXFP1 (biochemical pActivity 4.45)
Fenoxycarb: RORC (biochemical pActivity 4.58)
WAY-114863: RORC (biochemical pActivity 4.58)
PD226610: RORC (biochemical pActivity 4.58)
WAY-273887: RORC (biochemical pActivity 4.58); ALDH1A1 (biochemical pActivity 6.05)
PD229912: RORC (biochemical pActivity 4.58); ATM (biochemical pActivity 5.55); POLB (biochemical pActivity 4.05)
PD231194: RORC (biochemical pActivity 4.58); RAB9A (biochemical pActivity 6.2); NPC1 (biochemical pActivity 5.95)
ML349 Analog: RORC (biochemical pActivity 4.6)
Benzo[d]thiazol-2-amine: RORC (biochemical pActivity 4.6)
WAY-238081: RORC (biochemical pActivity 4.6)
WL-189961: RORC (biochemical pActivity 4.6)
